Set: Diffuse scleroderma
Species: Homo sapiens
Database: Enrichr library Rare Diseases AutoRIF ARCHS4 Predictions
Set type: genes associated with a disease
Resource: https://amp.pharm.mssm.edu/geneshot/

Genes (200):
EML3, MSC, GRINA, CD68, SH3BP1, METRNL, MGAT1, ZC3H12A, SBNO2, STAB1, TBC1D2B, CLCN7, LAP3, FBRS, TGOLN2, CCR5, ABCC1, MOB3C, FCGRT, ZDHHC5, CTSZ, SZRD1, OGFR, GRK2, PPP1R12C,
RAB5C, FOSL2, DRAM1, PLAUR, SLC43A2, CCR1, TRAF1, ADORA2A, CTSH, TMBIM1, LRP10, TCIRG1, CTSB, STAT5A, RIN3, ENG, IFNGR2, TNFAIP2, SIGLEC1, GPR84, LASP1, EHBP1L1, TRIM25, RAPGEF1, TRIP10,
NFKB1, IER3, NCF2, TYK2, NFKBIE, LILRB4, IFI30, PLXND1, CHPF2, DHX58, SLC15A3, CYBA, KHNYN, PRKCD, NUCB1, PIK3R5, TEP1, FURIN, MAN2B1, IL4R, TNFRSF1B, SIGLEC9, CD4, LILRB2, EHD1,
GMIP, SRC, ABCD1, PARP10, CSF1R, TOM1, ARAP1, RHOG, ELL, MSN, PLEKHM2, STAT6, SPHK1, TMEM259, PNPLA6, ANXA11, MOGS, LAPTM5, CYTH1, AMPD3, SIRPA, NINJ1, USF2, TNIP1, TFE3,
AP5B1, ARHGEF11, GRN, C1QC, PML, VASP, CSK, EMILIN2, GRAMD1A, LYN, SEPTIN9, TLR2, ICAM1, NOD2, ARHGAP31, TLN1, MVP, MMP19, PIM3, CH507-9B2.1, FMNL3, HLA-A, CEBPB, SLAMF7, PIK3AP1,
CAPZB, ACSL1, MYO1G, MYO9B, RELB, WDR81, ELF4, UNC93B1, ZNF710, ARHGEF2, PLEKHO1, ZYX, KLF13, SLC2A6, PTPN1, RIPK1, WDR1, PFKFB3, OSCAR, PPP1R9B, SPSB1, NFKB2, STK40, SOCS3, TNFRSF1A,
TNFRSF14, THEMIS2, DNM2, CHMP4B, GNAI2, SDF4, TGFB1, STX11, PPP6R1, GBP2, CD40, MAP2K3, EFHD2, PLEKHO2, PARP12, TAP1, LILRB1, CMTR1, CTDSP1, CD274, ISY1-RAB43, PSAP, RAB35, PILRA, IRF5,
IL10RA, RNF19B, TICAM1, IL1RN, PPP1R18, C1QA, UPF1, BCL3, TYMP, ANAPC2, MAPKAPK2, GAK, GAA, TMEM127, SUN2, FLII, HCK, MYH9, HELZ2, LGALS9, SPI1, LITAF, SQOR, LAMP1, C3AR1
